Dyschromatopsia
Homo sapiens, DisGeNET, all sources

UMLS: C0858618
Class: Disease or Syndrome

Score 0.1 to 0.3 (15):
PDE6H, POLG, OPN1SW, CNGA3, GNAT2, GUCA1A, GUCY2D, PDE6C, PRPH2, RPGR, TK2, PROM1, ATF6, CNGB3, TMEM126A

Score below 0.1, mostly text-mined (4):
- G6PD (glucose-6-phosphate dehydrogenase)
- F9 (coagulation factor IX)
- INS (insulin)
- OPA1 (OPA1 mitochondrial dynamin like GTPase)
